# IL-3 Signaling Pathway

Organism: Mus musculus
Source: miEAA, miRPathDB WikiPathways mature

microRNAs (14):
mmu-miR-106b-5p mmu-miR-10a-3p mmu-miR-125a-5p mmu-miR-126a-3p mmu-miR-135a-2-3p mmu-miR-143-3p mmu-miR-155-5p mmu-miR-181c-3p mmu-miR-1941-5p mmu-miR-20a-5p mmu-miR-23a-3p mmu-miR-27a-5p mmu-miR-378a-3p mmu-miR-5100
